PD129344
Homo sapiens, Probes & Drugs

Targets (6):
- GABRA1 (gamma-aminobutyric acid type A receptor subunit alpha1): cellular pActivity 7.96
- GABRA2 (gamma-aminobutyric acid type A receptor subunit alpha2): cellular pActivity 8.28
- GABRA3 (gamma-aminobutyric acid type A receptor subunit alpha3): cellular pActivity 8.55
- GABRA5 (gamma-aminobutyric acid type A receptor subunit alpha5): cellular pActivity 9.41
- GABRB3 (gamma-aminobutyric acid type A receptor subunit beta3): cellular pActivity 7.96
- GABRG2 (gamma-aminobutyric acid type A receptor subunit gamma2): cellular pActivity 7.96
